positive regulation of TORC2 signaling
Canis lupus familiaris, Gene Ontology annotations

Any process that activates or increases the frequency, rate or extent of TORC2 signaling.

Identifier: GO:1904515
Synonyms: positive regulation of TORC2 signal transduction; up regulation of TORC2 signal transduction; up regulation of TORC2 signaling; up-regulation of TORC2 signal transduction; up-regulation of TORC2 signaling; upregulation of TORC2 signal transduction
Parent terms: is a positive regulation of TOR signaling; is a regulation of TORC2 signaling
Regulates: positively regulates TORC2 signaling
Aspect: biological process
Evidence codes: IBA biological aspect of ancestor; IEA electronic annotation

Genes annotated directly (3):
- EP300 (E1A binding protein p300): involved in, IEA
- OTUD5 (OTU deubiquitinase 5): involved in, IBA; IEA
- OTUD7B (OTU deubiquitinase 7B): involved in, IEA
